Organism: Homo sapiens
Source: Enrichr library Rummagene signatures
Set type: gene sets mined from supplementary tables of open-access papers
Resource: https://rummagene.com/

Labelled down (10):
ACTB, ADGRL1, CENPI, COLGALT1, ICAM2, LAMP1, NELFB, NR5A1, RAG1, RAG2

Gene list: PMC8335898-12864 2021 7904 MOESM3 ESM.xlsx-down Fts3 Vs Fs3-Unnamed 13
Study: PMC8335898
